Set: wtap
Species: Danio rerio
Database: FishEnrichr library GO Biological Process 2018
Set type: genes annotated to a Gene Ontology biological process

Genes (9):
- tnfrsfa (tumor necrosis factor receptor superfamily, member a)
- csf1rb (colony stimulating factor 1 receptor, b)
- epas1b (endothelial PAS domain protein 1b)
- ppm1kb (protein phosphatase, Mg2+/Mn2+ dependent 1Kb)
- erbb4a (erb-b2 receptor tyrosine kinase 4a)
- erbb4b (erb-b2 receptor tyrosine kinase 4b)
- ntrk1 (neurotrophic tyrosine kinase, receptor, type 1)
- park7 (parkinson protein 7)
- csf1ra (colony stimulating factor 1 receptor, a)
